third cranial nerve disease
Mus musculus, Alliance of Genome Resources disease annotations

Diseases of the oculomotor nerve or nucleus that result in weakness or paralysis of the superior rectus, inferior rectus, medial rectus, inferior oblique, or levator palpebrae muscles, or impaired parasympathetic innervation to the pupil. With a complete oculomotor palsy, the eyelid will be paralyzed, the eye will be in an abducted and inferior position, and the pupil will be markedly dilated. Commonly associated conditions include neoplasms, CRANIOCEREBRAL TRAUMA, ischemia (especially in association with DIABETES MELLITUS), and aneurysmal compression. (From Adams et al., Principles of Neurology, 6th ed, p270)

Identifier: DOID:562
Synonyms: cranial nerve III diseases; disorder of oculomotor nerve; oculomotor nerve disease; Oculomotor Nerve Disorder; oculomotor nerve disorders; Oculomotor Nerve Palsies
Parent terms: is a ocular motility disease; is a cranial nerve disease
Evidence codes: IEA electronic annotation

Associated genes (1):
- Ntrk2 (neurotrophic tyrosine kinase, receptor, type 2): marker via orthology, IEA based on Ntrk2 (Rno)
